# Mast cell, kidney

Organism: Homo sapiens
Source: Human Reference Atlas ASCT+B tables
Organ: kidney
References: https://doi.org/10.1101/2021.07.28.454201; https://doi.org/10.1038/s41467-019-10861-2; https://doi.org/10.1038/s41586-020-2941-1; https://doi.org/10.1172/jci.insight.133267

Gene markers (3):
- CPA3 (carboxypeptidase A3)
- KIT (KIT proto-oncogene, receptor tyrosine kinase)
- MS4A2 (membrane spanning 4-domains A2)

Located in: Interstitium
